SB-686709-A
Homo sapiens, Probes & Drugs

Targets (8):
- GSK3A (glycogen synthase kinase 3 alpha): inhibitor; biochemical pActivity 9.23
- SMG1 (SMG1 nonsense mediated mRNA decay associated PI3K related kinase): inhibitor; biochemical pActivity 5.78
- DYRK1A (dual specificity tyrosine phosphorylation regulated kinase 1A): inhibitor; biochemical pActivity 6.03
- CDK9 (cyclin dependent kinase 9): inhibitor; biochemical pActivity 5.98
- GSK3B (glycogen synthase kinase 3 beta): inhibitor; biochemical pActivity 8.76
- CDK16 (cyclin dependent kinase 16): inhibitor; biochemical pActivity 6.7
- CDK17 (cyclin dependent kinase 17): inhibitor; biochemical pActivity 6.88
- CDKL5 (cyclin dependent kinase like 5): inhibitor; biochemical pActivity 7.22
